Organism: Candida albicans SC5314
Source: Gene Ontology annotations
Aspect: molecular function
Evidence codes: IBA biological aspect of ancestor; IDA direct assay; IEA electronic annotation; IMP mutant phenotype

Genes annotated directly (7):
- CDL1 (Cdl1p): enables, IEA
- DAL81 (Dal81p): enables, IDA PMID:40846842
- HAP43 (Hap43p): enables, IMP PMID:18503007
- MBF1 (Mbf1p): enables, IMP PMID:37744106
- MED17 (Med17p): enables, IEA
- STP2 (Stp2p): enables, IDA PMID:40846842
- TAC1 (Tac1p): enables, IMP PMID:21856931

Genes annotated directly: enables, IEA; IBA (5):
CAALFM_C202110CA CAALFM_C204490WA CAALFM_C306170CA CAALFM_C307050WA CAALFM_C400390WA

Genes annotated directly: enables, IBA (15):
SRB9, CTM1, CAALFM_C209880CA, CAALFM_C306350WA, CAALFM_CR03330WA, TAF60, NGG1, ADA2, CAALFM_C503830CA, SPT23, CAALFM_CR09490WA, CAALFM_C303100CA, CAALFM_C505150CA, MED16, MED20

GO term: transcription coactivator activity
A transcription coregulator activity that activates or increases the transcription of specific gene sets via binding to a DNA-binding transcription factor at a specific genomic locus, either on its own or as part of a complex. Coactivators often act by altering chromatin structure and modifications. For example, one class of transcription coactivators modifies chromatin structure through covalent modification of histones. A second class remodels the conformation of chromatin in an ATP-dependent fashion. A third class modulates interactions of DNA-bound DNA-binding transcription factors with other transcription coregulators. A fourth class of coactivator activity is the bridging of a DNA-binding transcription factor to the general (basal) transcription machinery. The Mediator complex, which bridges sequence-specific DNA binding transcription factors and RNA polymerase, is also a transcription coactivator.
Identifier: GO:0003713
Synonyms: transcription co-activator activity
Parent terms: is a transcription coregulator activity
